Disease: Distal 17p13.3 microdeletion syndrome
Species: Homo sapiens
Database: Orphanet rare diseases and associated genes
Description: Distal 17p13.3 microdeletion syndrome is a rare partial monosomy of the short arm of chromosome 17 with a variable phenotype characterized by prenatal and postnatal growth retardation, developmental delay, mild intellectual disability, macrocephaly, mild facial dysmorphisms including prominent forehead, hypertelorism, thick upper and/or lower lip vermillion, and structural abnormalities of the brain variably including white matter abnormalities, prominent Virchow-Robin spaces, Chiari I malformation, corpus callosum hypoplasia, but no lissencephaly.
Identifier: ORPHA:261257
Parent terms: is a Partial deletion of the short arm of chromosome 17 syndrome

Associated genes (1):
- YWHAE (tyrosine 3-monooxygenase/tryptophan 5-monooxygenase activation protein epsilon): role in the phenotype, PMID:20599530
